GO term: action potential initiation
Species: Canis lupus familiaris
Database: Gene Ontology annotations
Description: The initiating cycle of an action potential. In vertebrate neurons this typically occurs at an axon hillock. Not all initiated axon potentials propagate.
Identifier: GO:0099610
Synonyms: action potential firing; action potential triggering
Parent terms: is a action potential
Aspect: biological process
Evidence codes: IEA electronic annotation

Genes annotated directly (1):
- SCN11A (sodium voltage-gated channel alpha subunit 11): involved in, IEA
